Organism: Homo sapiens
Source: KEA3, ARCHS4.coexp library
Content: genes co-expressed with the kinase across public RNA-seq samples

Co-expressed genes (300):
SEC16A, KMT2D, TAOK2, TRIO, CUEDC1, MTA1, CTIF, ERF, CLCN1, PRKACA, MFN2, NCOR2, CARM1, PKD1, FHL3, SYPL2, USP5, INTS1, DVL1, SMTN, FHL1, PTPA, MYO18B, EEF1A2, RPL3L,
SMTNL2, MOGS, PYGM, SLN, DUSP13B, RAD23B, NELFB, NT5C1A, KHSRP, CACNG1, FYCO1, MYOZ1, AKT1S1, SLC2A4RG, KDM5C, TNNI2, SORBS3, CNOT12, PIP5K1C, STYXL2, COX6A2, TNPO2, PERM1, GCN1, SPEG,
ASB10, GYS1, U2AF2, ACTA1, NDST1, MEGF8, HUWE1, LSM14B, MICAL3, TMEM259, BLTP2, ARHGEF17, REPIN1, MTCL2, OPLAH, ARHGAP35, SRRM2, GIPC1, NRAP, ZBTB47, RBM24, BAG6, PSMD3, AMPD1, MINK1,
MAP4, FKBP10, TCEA3, DAG1, MYOM2, NFIC, MYL11, PROB1, TSPAN9, HNRNPUL1, EIF4G1, STRN4, ATN1, SVIL, MPRIP, RAI1, MYLK2, ASB2, UPF1, TOM1L2, FLII, GPC1, ANKRD23, PLCB3, PPP1R12C,
ABL1, ACTN2, CSRP3, SMPX, TRAF7, NFIX, VGLL2, LZTS2, TRIP10, MYH14, PFKM, LDB3, TNNT3, CMYA5, PTPN23, PTPRF, DCAF6, GANAB, AKAP1, UBA1, SYNPO, LENG8, MAP7D1, PKD1P1, INPPL1,
LRRC20, ADCY6, SGCG, SEMA6C, CKMT2, SLC4A2, DVL3, ITPR3, MYPN, ACTN3, FITM1, PACSIN3, PGAM2, USP13, CEP170B, MYF6, HDLBP, BCAR1, FBXL19, SLC12A4, HSPB6, HSPB7, MYO1C, MICALL2, MYH7,
GNB1, SHISA4, MYOM1, RYR1, TMEM63B, DAB2IP, TRIM54, LRP5, SMYD1, ADSS1, ZNF865, ARFGAP1, ENO3, MYBPC2, AKT1, TMOD4, MIB2, RERE, LTBP3, NEB, NOP9, PLEC, TNRC18, ACAP3, WIZ,
SLC6A8, PTMS, PEX5, TXLNB, ATXN2L, AP3D1, PRKCSH, RAB11FIP5, ACADVL, ACTN4, CPSF1, TNNC1, TRIM28, NPLOC4, ALPK3, DAPK3, LMOD2, INF2, ACIN1, MYADML2, FBP2, SCN4A, SCRIB, ZNF358, JPH2,
PHKA1, MYO18A, STAC3, OGDH, SYMPK, SNRNP70, FAM168B, DLST, MYH2, ATP2A2, CLUH, DMPK, SRL, CIZ1, ZMIZ2, PLEKHM2, MB, CDC42BPB, KCNJ12, DHRS7C, PRR12, ZNF768, GNA11, LRRC30, BTBD2,
MYOT, TCAP, PLPP7, ZDHHC8, MYL3, OBSCN, MYH1, CACNA1S, PLXNA1, SBF1, MYOM3, ACO2, TPM2, PGM1, PRKAG3, LMNB2, TBC1D9B, SDF4, KLHL38, UCP3, DES, B4GALT2, UNC45B, TRIM63, RANGAP1,
SUPT6H, KLHL41, ANAPC2, NUMA1, CORO6, KIF1C, NEURL4, NACC1, WNK2, CKM, ESRRA, CASQ1, SREBF2, SMG5, SCAF1, HNRNPUL2-BSCL2, RRBP1, ARHGEF11, CUL7, HJV, SELENON, SMCO1, USP19, DUSP29, PCNX3,
ZNF512B, CDK16, ANKRD52, LRRC14B, TNNT1, ATP2A1, SGCA, MGAT4B, PRRC2A, PLXNB2, LAMB2, PRRC2B, VARS1, PPP1R3A, MYL2, MYBPC1, ADPRHL1, NFE2L1, SMTNL1, CENPB, MLLT1, AP2A1, GTF3C1, ZC3H7B, ZSWIM8

Kinase: MAST2 (microtubule associated serine/threonine kinase 2)
